Organism: Danio rerio
Source: Alliance of Genome Resources disease annotations
Evidence codes: IEA electronic annotation

Associated genes (1):
- h6pd (hexose-6-phosphate dehydrogenase/glucose 1-dehydrogenase): implicated via orthology, IEA based on H6PD (Hsa)

Disease: cortisone reductase deficiency 1
A cortisone reductase deficiency that is characterized by failure to regenerate cortisol via the enzyme 11-beta-hydroxysteroid dehydrogenase which requires NADPH regeneration by hexose-6-phosphate dehydrogenase, resulting in ACTH-mediated adrenal hyperandrogenism. It has material basis in autosomal recessive inheritance of homozygous or compound heterozygous mutation in the hexose-6-phosphate dehydrogenase gene (H6PD) on chromosome 1p36.
Identifier: DOID:0090141
Synonyms: CORTRD1; H6PD-related condition
Parent terms: is a autosomal recessive disease; is a cortisone reductase deficiency
